microRNA set: CGCAUGU
Species: Rattus norvegicus
Database: miEAA, miRBase Seed family mature

microRNAs (1):
rno-miR-3579
